Relations of Homo sapiens PTPRK in MSigDB transcription factor motif sets, through Pathway Commons

PTPRK has its expression controlled by MYOD1; POU3F1; TCF3.